697
Homo sapiens, Enrichr library DepMap CRISPR GeneDependency CellLines 2023

Set type: genes whose CRISPR knockout reduces the fitness of a cancer cell line
Resource: https://depmap.org/

Genes (618):
PLEKHN1, CNOT2, UQCRB, TAFAZZIN, SHB, RUNX1, MIOS, ANKRD52, LIAS, WSB1, LRP1B, RAB14, TOMM70, SLC3A2, XRCC2, RRP36, NDUFS2, HCCS, USP17L13, DLST, STRIP1, SMARCD2, LGI1, IGLL1, DARS2,
TMEM185A, HDDC2, TMX2, DDX31, SPPL3, CEP55, MED24, GOT2, LCE3A, ATP5ME, CITED4, KNTC1, BTAF1, INTS15, NDUFAF4, RPL41, MRPL50, MTRF1, MPRIP, EFR3A, GSX2, MRPL47, NSUN4, SLTM, RBSN,
CDK6, ZNF91, SLC25A26, MATR3, GNPTAB, GPATCH1, SH3GL1, CEP97, RHOA, MRPL54, SMARCC1, PRB2, MECR, COA7, LSM12, IMPDH2, NRAS, SLC25A19, ATMIN, ARID2, TADA2A, DNAJC2, CNOT9, PRKCE, NARS2,
THAP12, RAD54L2, EXOC2, SLC25A38, UBE3D, ZNF706, ZNF143, PSTK, PPM1D, MED15, KGD4, TAF4, GFM2, DDX1, BTBD9, MRE11, ZMYND8, SMS, GPR179, FLCN, STK40, MCPH1, OR7G2, TADA1, MICOS10,
SEPSECS, YLPM1, FAF2, NDUFS7, MCAT, HNRNPA1, CEP295, DNAJC19, MRPS2, LRP8, COG7, MRPS35, COASY, SHOC2, PPCDC, PEX13, MRPS18B, MTIF2, GATB, DPPA5, SNRNP48, KDM8, MDM2, ERAL1, PERP,
RTTN, CLDN19, RFWD3, DLD, TAF13, GCSH, OXSM, PRKD3, COX6B1, CHTOP, EP300, ARID1A, UROS, OGA, COX6C, MED13L, RTN4IP1, NDUFA8, CD19, SDHB, ZNF668, ATXN2, BCL9, SUZ12, CBFB,
IWS1, PTCD1, MESD, XRCC1, MRPL19, C1QBP, DRGX, CMIP, VPS53, MRPL58, TRIM47, SHC3, H2AC25, COG6, C2orf76, SEPHS2, ZNF479, PRAMEF18, SMARCA4, DHX35, KIF14, MEF2C, FOXO1, TUBD1, MRPL11,
EXOC8, TAF5L, IKZF1, SPOP, NAMPT, SLC16A1, SRSF9, SUB1, TAF6L, GET4, SLMAP, WARS2, TDG, SLC35A2, PSG5, DMKN, SETD1B, RRAGA, RAB10, SATB1, MRPL23, TTC14, NDUFA2, SINHCAF, TMEM167A,
CIT, CWC25, BRD1, DEFB118, POLR1G, TADA2B, RNASEH2C, TBC1D10C, RHBDF1, MSL1, CPAMD8, COP1, SGPP1, NAA40, NSMCE1, ZNF217, HARS2, MTF1, ARHGEF5, ARHGAP11A, TMX1, ANKH, LAMTOR4, SDHA, TRIP13,
RAD50, WHAMM, HK2, DUXA, PMM2, NDUFB8, UBE2G2, MRPL22, C18ORF21, SLC6A17, PDZD7, TOX4, OLA1, MBNL1, TEFM, KAT2A, HMGCL, DPY30, CAB39, DCPS, FUBP1, WAC, TAF1D, RAB11A, JADE3,
CDS2, TEN1, PAX5, NDUFB4, EHMT2, POU2AF1, KMT2D, CDIN1, LYSET, CEND1, LEF1, CAD, GNE, STT3A, COX5B, GLRX5, COXFA4, MLLT1, YME1L1, QRSL1, CLEC14A, H3C4, STUB1, WDR4, SLC25A32,
MED25, AURKAIP1, POT1, TCERG1, GLRX3, HDAC1, KRTAP4-9, FAIM, TIMM17A, H3C7, RAB7A, NUDT11, H3C1, REXO2, TUFM, EIPR1, TXNRD1, COQ2, DPH1, BAP1, COA5, SCO1, WDR48, SLC5A3, H3C11,
NFYA, SCLY, POGZ, KRTAP5-10, COQ6, ATF7, SREK1IP1, NDUFAF3, GLMN, CPOX, OR4K1, RPRD1B, LIG1, STK38, SSH2, ERCC1, MRPL20, VPS45, PTBP1, STEAP3, UQCR10, PRDM10, VEZF1, PTAR1, NDUFV1,
RNF168, MRPL3, PPM1N, ENO1, RPP25L, COG5, CTDNEP1, CLUH, STXBP3, H2AC7, IGF1R, COX10, CEP85, PRCC, GRPEL2, MRPL28, TUBB4A, SLC2A1, PNISR, POLG, HSD17B10, C9orf78, NDUFA13, KRABD5, OR4F6,
SUPT20H, GART, DHX29, TKT, SLC4A7, KRTAP9-6, HSPA14, MBTPS2, MYB, MRPS27, MRPS30, ATP5MK, GLTP, GTF2H5, LIPT1, RICTOR, SLIRP, UNC50, ZBED11, SDHAF2, STX12, OR8A1, HOXC13, GIGYF2, MED16,
MDH2, GFM1, DEFB129, PDSS2, ACAD9, MANF, FAM50A, GBX2, ATP1B3, NMNAT1, INPP5F, CARS2, METTL5, ATAD5, ZEB2, KCNK17, SELENOI, PPP6C, NDUFA6, EIF3K, MAF1, AHCYL1, MNT, TRIM28, TUBE1,
PARS2, AK2, SLC11A2, COQ7, BRIP1, MRPL51, SLC25A51, UCN, UBE2J2, SLC25A12, POU2F1, MGAT1, ZRANB2, COQ3, ABHD13, MSI2, MYBL2, LAGE3, FASTKD5, ATP5MG, DET1, TGFBRAP1, CCND3, ISCA1, PCYT2,
STEEP1, CD276, EEFSEC, MRPL9, COX15, LAMTOR1, MYH3, MFNG, SLC35A1, HOXB3, SUCLA2, SLC19A1, KMT2B, RNF40, RAB4A, RFK, CYB5B, HAP1, KRTAP17-1, PBX1, ARHGAP45, PDE8B, ASF1B, MRPL52, CBX3,
MRPL1, UBALD2, RCN1, NXT1, COX14, UBE2H, MARCHF5, IPPK, HMGXB3, CHTF18, MRPS33, MPHOSPH6, PFAS, USP1, VPS29, TSEN34, THAP3, TFAP4, NDUFA9, MED19, ATIC, SEMA3F, SLC25A1, ATOSB, UQCRQ,
GOLGA8N, LENG1, MRPL18, MRPS6, FDFT1, NDUFS1, UBE4B, SUCLG1, CD79B, ZFC3H1, PEX19, DIDO1, KAT7, MAPKAP1, SVBP, PIM2, RAB6A, MRPS25, FOXK1, OR5T2, NFKBIA, LCN15, KMT5B, OR10A4, SCYL1,
TSFM, MTG1, ACACA, MOK, MRPL48, TPRKB, DPH6, PIK3CA, ZNF322, CCDC12, AIFM1, MRPS26, UGP2, YEATS2, GCLC, DROSHA, ZNHIT1, HNRNPD, SRRM2, SLC19A3, AARS2, LACTB, CHD8, COG4, PTEN,
RPUSD4, USE1, TWNK, NPHS1, ELOF1, FAR1, RANBP1, ASCC3, MUC17, ATP6V0A2, SSBP1, MAP3K21, PIK3R1, ATP5MGL, IRX2, PREPL, PRKAR1A, VMA21, GTPBP10, EGLN1, GTPBP8, CTC1, EIF5B, H2BC3, PET117,
BIRC2, EBF1, RER1, CCNC, GNA13, BCL2, OR8I2, PDZD4, SMIM7, GH2, RAD51B, MZF1, KCTD5, DDA1, PRPF39, BRD9, CENPO, NGRN, KPNA2, CEACAM6, HIGD2A, NAA30, DHODH, EIF4E2, CENPP,
METTL1, FCHO1, BCS1L, WSB2, NABP2, PPCS, DNAAF5, COQ5, RGPD4, FDX1, UBE2V1, MED10, ADSS2, ATXN10, EZH2, TRNAU1AP, MT2A, CTBP2, OR6C74, ECSIT, PHF12, NIPBL, ABHD11, ATP5MJ, MEAF6,
DCTD, IL18, NDUFAF7, UMPS, ALG6, MTHFD1, AGFG1, TOR1AIP2, PDXK, LRRC37A3, MED7, NSRP1, UAP1, TAS2R46, NSMCE2, FPGS, HNRNPUL2, CMAS
